Transcription factor: Irf3 (interferon regulatory factor 3)
Organism: Mus musculus
Source: TFLink, small- and large-scale evidence (part 2 of 3)

Targets, continued:
Gm19684, Gm20390, Gm20403, Gm20422, Gm20431, Gm20441, Gm20479, Gm20517, Gm20521, Gm20661, Gm20671, Gm20695, Gm20696, Gm20715, Gm20721, Gm21738, Gm21974, Gm21985, Gm21992, Gm2237, Gm266, Gm26938, Gm26965, Gm27021, Gm27029,
Gm28036, Gm28041, Gm28043, Gm28044, Gm28047, Gm28051, Gm28778, Gm29094, Gm29133, Gm29394, Gm29427, Gm29609, Gm2a, Gm3086, Gm3604, Gm3625, Gm37388, Gm37389, Gm37988, Gm42674, Gm42688, Gm42878, Gm43302, Gm43552, Gm43720,
Gm43738, Gm49342, Gm49486, Gm5113, Gm527, Gm5431, Gm5444, Gm5447, Gm5464, Gm5475, Gm5617, Gm6034, Gm6658, Gm6899, Gm7008, Gm8127, Gm8369, Gm9776, Gm9903, Gm9936, Gm9949, Gm9955, Gm9958, Gm9961, Gm9978,
Gmcl1, Gmds, Gmeb1, Gmeb2, Gmfb, Gmfg, Gmip, Gmnn, Gmppa, Gmppb, Gmps, Gna13, Gna15, Gnai2, Gnai3, Gnaq, Gnas, Gnat1, Gnat2, Gnaz, Gnb1, Gnb2, Gnb4, Gne, Gng10,
Gng12, Gng2, Gng4, Gng5, Gng7, Gngt2, Gnl1, Gnl2, Gnl3, Gnpat, Gnpda1, Gnpda2, Gnpnat1, Gnptab, Gnptg, Gns, Golga1, Golga2, Golga4, Golga5, Golga7, Golgb1, Golim4, Golph3, Golt1b,
Gon4l, Gon7, Gopc, Gorab, Gorasp1, Gorasp2, Gosr1, Gosr2, Got1, Gp9, Gpaa1, Gpalpp1, Gpam, Gpat3, Gpatch1, Gpatch2, Gpatch2l, Gpatch3, Gpatch8, Gpbp1, Gpbp1l1, Gpc1, Gpc2, Gpc5, Gpd1l,
Gpd2, Gphn, Gphr, Gpi1, Gpld1, Gpn1, Gpn2, Gpn3, Gpnmb, Gpr107, Gpr108, Gpr119, Gpr132, Gpr137, Gpr141b, Gpr146, Gpr151, Gpr155, Gpr160, Gpr176, Gpr18, Gpr183, Gpr19, Gpr3, Gpr33,
Gpr34, Gpr35, Gpr4, Gpr55, Gpr65, Gpr68, Gpr75, Gpr84, Gpr85, Gpr87, Gprasp3, Gprc5c, Gprin3, Gps1, Gpsm1, Gpsm3, Gpt2, Gpx1, Gramd1a, Gramd1b, Gramd2a, Gramd4, Grap, Grap2, Grb10,
Grb2, Grcc10, Greb1l, Grep1, Grhl1, Grhpr, Grina, Gripap1, Grk2, Grk3, Grk4, Grn, Grpel2, Grsf1, Gsap, Gsdmd, Gsdme, Gse1, Gsk3b, Gsn, Gspt1, Gsr, Gss, Gsta2, Gsta3,
Gstcd, Gstm1, Gsto1, Gsto2, Gstt3, Gstz1, Gsx1, Gtf2a1, Gtf2a2, Gtf2b, Gtf2e2, Gtf2f1, Gtf2f2, Gtf2h1, Gtf2h3, Gtf2h4, Gtf2h5, Gtf2ird2, Gtf3c1, Gtf3c2, Gtf3c3, Gtf3c4, Gtf3c5, Gtf3c6, Gtpbp1,
Gtpbp10, Gtpbp2, Gtpbp3, Gtpbp6, Gtsf1, Gucd1, Guf1, Guk1, Gusb, Gxylt1, Gyg1, Gypc, Gys1, Gzf1, H13, H1f10, H1f4, H1f8, H2-D1, H2-DMb2, H2-Eb1, H2-K1, H2-M3, H2-Ob, H2-Q10,
H2-Q4, H2-Q7, H2-T10, H2-T22, H2-T23, H2-T24, H2ac11, H2ac13, H2ac18, H2ac20, H2ac21, H2ac22, H2ac23, H2ac25, H2ac4, H2ac6, H2ac7, H2ac8, H2ax, H2az1, H2bc18, H2bc21, H2bc4, H2bc7, H2bl1,
H3-3a, H3c1, H3c2, H4c1, H4c14, H60b, Hacd2, Hacd4, Hacl1, Hadha, Hagh, Hal, Hamp, Hap1, Harbi1, Hars1, Hars2, Hat1, Haus2, Haus3, Haus4, Haus5, Haus6, Haus8, Havcr1,
Havcr2, Hax1, Hbegf, Hbp1, Hc, Hcar2, Hcfc1, Hcfc1r1, Hcfc2, Hck, Hcls1, Hcst, Hdac1, Hdac10, Hdac11, Hdac4, Hdac5, Hdac9, Hdc, Hdgf, Hdgfl2, Hdhd2, Hdhd3, Hdlbp, Heatr3,
Heatr5a, Heatr5b, Heatr6, Heatr9, Heca, Hectd1, Hectd2, Hectd4, Heg1, Helb, Hells, Helz, Helz2, Hemk1, Hemk2, Henmt1, Hepacam2, Herc1, Herc2, Herc3, Herc4, Herc6, Herpud1, Herpud2, Hes1,
Hes6, Hexa, Hexd, Hexim1, Hexim2, Hfe, Hfm1, Hgf, Hgh1, Hgs, Hgsnat, Hhex, Hibadh, Hibch, Hic2, Hif1a, Hif3a, Higd1a, Higd2a, Hikeshi, Hilpda, Hinfp, Hint1, Hint2, Hint3,
Hip1r, Hipk2, Hipk3, Hirip3, Hist1h2ap, Hivep1, Hivep2, Hivep3, Hjurp, Hk1, Hk2, Hk3, Hlcs, Hltf, Hlx, Hmbox1, Hmces, Hmcn1, Hmcn2, Hmg20a, Hmg20b, Hmga1, Hmgb1, Hmgb2, Hmgcl,
Hmgcr, Hmgcs1, Hmgn2, Hmgn3, Hmgxb3, Hmgxb4, Hmox1, Hmox2, Hnf1b, Hnrnpa0, Hnrnpa1, Hnrnpa2b1, Hnrnpa3, Hnrnpd, Hnrnpdl, Hnrnpf, Hnrnph1, Hnrnph2, Hnrnph3, Hnrnpk, Hnrnpl, Hnrnpll, Hnrnpm, Hnrnpu, Hnrnpul1,
Hnrnpul2, Homer1, Homer3, Homez, Hook3, Hormad1, Hormad2, Hoxa4, Hoxb4, Hoxd13, Hp1bp3, Hpd, Hpgd, Hpgds, Hpn, Hprt1, Hps1, Hps3, Hps4, Hps5, Hps6, Hrh1, Hs2st1, Hs3st2, Hsbp1,
Hscb, Hsd11b1, Hsd11b2, Hsd17b10, Hsd17b11, Hsd17b12, Hsd17b13, Hsd17b14, Hsd17b2, Hsd17b4, Hsd17b7, Hsd17b8, Hsd3b5, Hsd3b7, Hsdl1, Hsdl2, Hsf1, Hsf2bp, Hsh2d, Hsp90aa1, Hsp90ab1, Hsp90b1, Hspa14, Hspa1b, Hspa4,
Hspa4l, Hspa5, Hspa8, Hspa9, Hspb7, Hspb9, Hspbap1, Hspbp1, Hspd1, Hspe1, Hspg2, Hsph1, Htatsf1, Htr2b, Htr7, Htra1, Htra2, Htra4, Hus1b, Huwe1, Hvcn1, Hyal1, Hyal2, Hyal3, Hycc1,
Hyi, Hyls1, Hyou1, Hypk, I0C0044D17Rik, Iah1, Iars1, Iba57, Ica1, Icam1, Icam4, Icam5, Icmt, Id1, Id2, Ide, Idh1, Idh2, Idh3a, Idh3b, Idh3g, Idi1, Ido1, Ido2, Ids,
Idua, Ier2, Ier3ip1, Ier5l, Iffo1, Iffo2, Ifi202b, Ifi203, Ifi204, Ifi205, Ifi206, Ifi207, Ifi209, Ifi211, Ifi213, Ifi27, Ifi27l2a, Ifi30, Ifi35, Ifi47, Ifih1, Ifit1, Ifit1bl1, Ifit1bl2, Ifit2,
Ifit3, Ifit3b, Ifitm2, Ifitm3, Ifitm6, Ifitm7, Ifna1, Ifna11, Ifna13, Ifna14, Ifna15, Ifna16, Ifna2, Ifna4, Ifna5, Ifnar1, Ifnar2, Ifnb1, Ifngr1, Ifngr2, Ifnl2, Ifnl3, Ifnlr1, Ifrd1, Ifrd2,
Ift122, Ift140, Ift172, Ift20, Ift25, Ift38, Ift46, Ift52, Ift57, Ift70a2, Ift81, Ift88, Iftap, Igbp1, Igf1, Igf2bp2, Igf2bp3, Igf2r, Igfbp4, Ighmbp2, Ighv1-58, Igkv1-131, Igkv10-95, Igkv10-96, Igkv6-17,
Igsf6, Igsf8, Igsf9, Ik, Ikbip, Ikbkb, Ikbke, Ikbkg, Ikzf2, Ikzf5, Il10, Il10ra, Il10rb, Il12a, Il12b, Il12rb1, Il12rb2, Il13ra1, Il15, Il15ra, Il16, Il17c, Il17d, Il18rap, Il1a,
Il1b, Il1r2, Il1rap, Il1rl1, Il1rl2, Il1rn, Il20rb, Il21r, Il23a, Il27, Il2rg, Il33, Il3ra, Il4i1, Il6, Il6ra, Il6st, Il7, Il7r, Ilf3, Ilk, Ilkap, Ilrun, Immp1l, Immp2l,
Immt, Imp4, Impa2, Impact, Impdh1, Impdh2, Inafm1, Inafm2, Incenp, Inf2, Ing1, Ing2, Ing3, Ing4, Ing5, Inhba, Inhca, Inip, Inka1, Ino80, Ino80b, Ino80c, Ino80d, Inpp1, Inpp4a,
Inpp4b, Inpp5b, Inpp5d, Inpp5e, Inpp5f, Inpp5k, Inppl1, Insc, Insig1, Insig2, Insm2, Insr, Insrr, Ints1, Ints11, Ints12, Ints13, Ints14, Ints3, Ints5, Ints6, Ints8, Ints9, Intu, Invs,
Ip6k1, Ip6k2, Ipcef1, Ipmk, Ipo11, Ipo4, Ipo5, Ipo7, Ipo9, Ippk, Iqank1, Iqcb1, Iqcg, Iqch, Iqck, Iqgap2, Iqgap3, Iqsec1, Iqsec2, Irag1, Irag2, Irak1, Irak1bp1, Irak2, Irak3,
Irak4, Irf1, Irf2, Irf2bp2, Irf2bpl, Irf3, Irf4, Irf5, Irf7, Irf8, Irf9, Irgm1, Irgq, Irs2, Isca1, Isca2, Iscu, Isg15, Isg20, Isg20l2, Isl2, Isoc1, Isoc2a, Isoc2b, Ist1,
Isy1, Isyna1, Itch, Itfg1, Itfg2, Itga2b, Itga3, Itga4, Itga6, Itga9, Itgal, Itgam, Itgav, Itgax, Itgb1, Itgb1bp1, Itgb1bp2, Itgb2, Itgb2l, Itgb3bp, Itgb5, Itgb7, Itgb8, Itgbl1, Itih1,
Itih2, Itln1, Itm2b, Itpa, Itpk1, Itpka, Itpkb, Itpkc, Itpr1, Itpr3, Itprid2, Itprip, Itpripl1, Itpripl2, Itsn1, Itsn2, Ivd, Ivns1abp, Iws1, Jade1, Jade2, Jak1, Jak2, Jak3, Jaml,
Jarid2, Jazf1, Jdp2, Jkamp, Jmjd1c, Jmjd4, Jmjd6, Jmjd7, Jmjd8, Jmy, Josd1, Josd2, Jpt1, Jpt2, Jrkl, Jsrp1, Jtb, Jun, Junb, Jund, Kansl1, Kansl1l, Kansl2, Kansl3, Kars1,
Kat14, Kat2a, Kat2b, Kat5, Kat6a, Kat6b, Kat7, Kat8, Katna1, Katnal1, Katnb1, Katnbl1, Katnip, Kazald1, Kazn, Kbtbd11, Kbtbd2, Kbtbd3, Kbtbd4, Kbtbd6, Kbtbd7, Kcmf1, Kcna3, Kcnab1, Kcnab2,
Kcnab3, Kcnb1, Kcnh3, Kcnh4, Kcnj13, Kcnk10, Kcnk3, Kcnk5, Kcnk6, Kcnmb2, Kcnmb4, Kcnn3, Kcnn4, Kcp, Kctd10, Kctd11, Kctd12, Kctd13, Kctd18, Kctd2, Kctd21, Kctd3, Kctd4, Kctd5, Kctd7,
Kctd9, Kdelr1, Kdelr2, Kdm1a, Kdm1b, Kdm2b, Kdm3a, Kdm3b, Kdm4a, Kdm4b, Kdm4c, Kdm4d, Kdm5a, Kdm5b, Kdm5c, Kdm6a, Kdm7a, Kdm8, Kdsr, Keap1, Khdc4, Khk, Khnyn, Khsrp, Kiaa0100,
Kiaa0895, Kidins220, Kif11, Kif14, Kif15, Kif16b, Kif17, Kif18a, Kif19a, Kif1a, Kif20a, Kif20b, Kif21b, Kif23, Kif24, Kif26a, Kif2a, Kif5b, Kif5c, Kif7, Kif9, Kifbp, Kifc3, Kifc5b, Kin,
Kiz, Klc1, Klc2, Klc4, Klf10, Klf11, Klf13, Klf16, Klf2, Klf3, Klf4, Klf5, Klf7, Klf9, Klhdc1, Klhdc10, Klhdc2, Klhdc3, Klhdc4, Klhdc8b, Klhdc9, Klhl10, Klhl11, Klhl12, Klhl15,
Klhl17, Klhl18, Klhl2, Klhl20, Klhl24, Klhl33, Klhl35, Klhl6, Klhl7, Klk1b11, Klk1b16, Klk1b26, Klra17, Klra2, Klra3, Klra5, Klrb1b, Klrb1c, Klrb1f, Klrd1, Klre1, Klri1, Klrk1, Kmo, Kmt2a,
Kmt2b, Kmt2d, Kmt2e, Kmt5a, Kmt5b, Knl1, Knop1, Kntc1, Kpna1, Kpna2, Kpna3, Kpna4, Kpnb1, Kptn, Krabd3, Krcc1, Kremen1, Kri1, Krit1, Krt40, Krt7, Krt77, Krt83, Krtap28-13, Krtap5-2,
Krtap5-4, Krtap8-1, Krtcap2, Krtcap3, Ksr1, Ktn1, Ky, Kyat1, Kyat3, L2hgdh, L3hypdh, L3mbtl3, Lacc1, Lactb2, Lair1, Lamc1, Lamc3, Lamp1, Lamp2, Lamtor1, Lamtor2, Lamtor3, Lamtor4, Lamtor5, Lancl1,
Lancl2, Lap3, Laptm4b, Laptm5, Large1, Large2, Larp1b, Larp4, Larp4b, Larp7, Lars1, Las1l, Lasp1, Lat2, Lats1, Lats2, Layn, Lbh, Lbhd1, Lca5, Lclat1, Lcmt2, Lcn2, Lcn4, Lcor,
Lcorl, Lcp1, Lcp2, Ldaf1, Ldah, Ldb1, Ldha, Ldhal6b, Ldhd, Ldlr, Ldlrad3, Ldlrap1, Lef1, Lekr1, Lemd2, Lemd3, Leng8, Leng9, Leprotl1, Letm1, Letm2, Letmd1, Lgals3, Lgals3bp, Lgals8,
Lgals9, Lgalsl, Lgi4, Lhfpl2, Lhpp, Lhx2, Lhx3, Lhx4, Lhx8, Lhx9, Lias, Lifr, Lig1, Lig3, Lig4, Lilra6, Lilrb4a, Lilrb4b, Lima1, Limch1, Limd1, Limd2, Limk1, Lims1, Lin37,
Lin52, Lin54, Lin7b, Lin7c, Lin9, Lins1, Lipa, Lipg, Liph, Lipn, Litaf, Lix1, Lix1l, Llgl1, Llph, Lman2l, Lmbr1, Lmbr1l, Lmbrd1, Lmbrd2, Lmf2, Lmln, Lmna, Lmnb1, Lmo2,
Lmo4, Lmo7, Lmtk2, Lnpep, Lnpk, Lnx1, Lnx2, Lonp1, Lonp2, Lonrf3, Loxhd1, Lpar1, Lpar2, Lpar5, Lpar6, Lpcat1, Lpcat2, Lpcat3, Lpcat4, Lpin1, Lpin2, Lpl, Lpp, Lpxn, Lratd2,
Lrba, Lrch1, Lrch3, Lrch4, Lrcol1, Lrg1, Lrif1, Lrig1, Lrig2, Lrmda, Lrp1, Lrp10, Lrp11, Lrp12, Lrp5, Lrp6, Lrp8, Lrpap1, Lrpprc, Lrr1, Lrrc1, Lrrc14, Lrrc18, Lrrc24, Lrrc25,
Lrrc27, Lrrc28, Lrrc40, Lrrc41, Lrrc42, Lrrc45, Lrrc49, Lrrc51, Lrrc57, Lrrc59, Lrrc61, Lrrc63, Lrrc66, Lrrc73, Lrrc74b, Lrrc75a, Lrrc8a, Lrrc8b, Lrrc8c, Lrrc8d, Lrrd1, Lrrfip1, Lrrfip2, Lrriq3, Lrrk1,
Lrrk2, Lrsam1, Lrtm3, Lsamp, Lsg1, Lsm1, Lsm10, Lsm12, Lsm14a, Lsm14b, Lsm4, Lsm7, Lsm8, Lsmem1, Lsp1, Lsr, Lss, Lta4h, Ltbr, Ltc4s, Ltf, LTO1, Ltv1, Luc7l, Luc7l2,
Luc7l3, Luzp1, Lxn, Ly6e, Ly6f, Ly6k, Ly86, Ly9, Ly96, Lyar, Lyl1, Lyn, Lypd8, Lypla1, Lypla2, Lyplal1, Lyrm1, Lyrm2, Lyrm4, Lysmd1, Lysmd3, Lyz1, Lyz2, Lyzl4, Lzic,
Lztfl1, Lztr1, Lzts3, M6pr, Mab21l3, Macf1, Macir, Maco1, Macrod1, Macroh2a1, Mad1l1, Mad2l1, Mad2l1bp, Madd, Maea, Maf, Maf1, Mafb, Maff, Mafg, Mafk, Mageb3, Magi3, Magoh, Magohb,
Magt1, Maip1, Mak16, Malt1, Mamdc4, Maml1, Maml2, Maml3, Man1a, Man1b1, Man2a1, Man2c1, Manba, Manbal, Manf, Map1a, Map1lc3a, Map1lc3b, Map1s, Map2, Map2k1, Map2k2, Map2k3, Map2k4, Map2k7,
Map3k1, Map3k10, Map3k11, Map3k12, Map3k14, Map3k2, Map3k20, Map3k3, Map3k4, Map3k5, Map3k6, Map3k7, Map3k8, Map3k9, Map4, Map4k2, Map4k3, Map4k4, Map4k5, Map7d1, Map9, Mapda, Mapk1, Mapk14, Mapk1ip1,
Mapk1ip1l, Mapk3, Mapk6, Mapk8, Mapk8ip3, Mapk9, Mapkap1, Mapkapk2, Mapkapk3, Mapkapk5, Mapkbp1, Mapre1, Mapre2, Mapre3, Marchf1, Marchf3, Marchf5, Marchf6, Marchf7, Marchf8, Marcksl1, Mark2, Mark3, Mars1, Mars2,
Marveld1, Maskbp3, Mast1, Mast2, Mast3, Mast4, Mastl, Mat2b, Matcap1, Matk, Matn4, Matr3, Mau2, Mavs, Max, Mbd2, Mbd3, Mbd4, Mbd5, Mbd6, Mbip, Mblac2, Mbnl1, Mbnl2, Mboat2,
Mboat7, Mbtd1, Mbtps2, Mc5r, Mcat, Mcc, Mccc2, Mcee, Mcemp1, Mcf2l, Mcfd2, Mcl1, Mcm10, Mcm3ap, Mcm4, Mcm6, Mcm7, Mcm8, Mcmbp, Mcmdc2, Mcoln1, Mcoln2, Mcph1, Mcrip1, Mcrs1,
Mctp1, Mcts2, Mcu, Mcub, Mcur1, Mdc1, Mdfic, Mdga1, Mdh1b, Mdh2, Mdm2, Mdn1, Me2, Mea1, Meaf6, Mecr, Med1, Med10, Med11, Med13, Med13l, Med14, Med16, Med17, Med18,
Med20, Med21, Med22, Med24, Med27, Med28, Med29, Med31, Med4, Med6, Med7, Med8, Med9, Mef2a, Mef2c, Mef2d, Megf10, Megf11, Megf6, Megf9, Meig1, Meiob, Meiosin, Meis1, Meis3,
Memo1, Mepce, Mertk, Mesd, Mest, Met, Metap1, Metap2, Metrnl, Mettl1, Mettl13, Mettl14, Mettl15, Mettl18, Mettl2, Mettl21a, Mettl23, Mettl25, Mettl25b, Mettl26, Mettl27, Mettl28, Mettl3, Mettl4, Mettl8,
Mettl9, Mex3b, Mex3c, Mfap1a, Mfap1b, Mfap3, Mff, Mfhas1, Mfn1, Mfsd1, Mfsd11, Mfsd12, Mfsd6, Mfsd6l, Mfsd8, Mga, Mgam, Mgat1, Mgat2, Mgat3, Mgat4a, Mgat4b, Mgat4e, Mgll, Mgme1,
Mgp, Mgst1, Mia2, Mia3, Mib1, Mib2, Mical1, Micall2, Micos10, Micos13, Micu1, Micu2, Micu3, Mid1, Mid1ip1, Mideas, Midn, Mief1, Mief2, Mien1, Mier1, Mier3, Mif, Mif4gd, Miga2,
Milr1, Mims1, Mindy1, Mindy2, Mindy3, Mink1, Minpp1, Mipep, Mipol1, Mis12, Mis18a, Mis18bp1, Misp3, Mitd1, Mitf, Mix23, Mkks, Mkln1, Mknk1, Mknk2, Mkrn1, Mkrn2os, Mkx, Mlec, Mlf1,
Mlf2, Mlh1, Mlh3, Mlkl, Mllt1, Mllt10, Mllt11, Mllt6, Mlst8, Mlxip, Mmaa, Mmab, Mmadhc, Mmgt2, Mmp11, Mmp12, Mmp13, Mmp25, Mmp7, Mmp8, Mmp9, Mms19, Mmut, Mnd1, Mndal,
Mnmip1, Mnt, Mob1a, Mob1b, Mob2, Mob3b, Mob3c, Mob4, Mobp, Mocos, Mocs1, Mocs3, Mogat1, Mogat2, Mogs, Mon1a, Mon1b, Morc2a, Morc2b, Morc3, Morf4l1, Morf4l2, Morn1, Morn2, Morn5,
Mospd2, Mospd3, Mov10, Mpc1, Mpc2, Mpdu1, Mpeg1, Mphosph10, Mphosph8, Mphosph9, Mpi, Mplkip, Mpnd, Mpp1, Mpp3, Mpp4, Mppe1, Mprip, Mpst, Mpv17, Mpv17l, Mpz, Mpzl1, Mr1, Mre11a,
Mrfap1, Mri1, Mrm1, Mrm2, Mrm3, Mrnip, Mroh1, Mroh8, Mrpl1, Mrpl10, Mrpl11, Mrpl12, Mrpl13, Mrpl15, Mrpl17, Mrpl18, Mrpl2, Mrpl20, Mrpl21, Mrpl23, Mrpl24, Mrpl27, Mrpl28, Mrpl3, Mrpl30,
Mrpl32, Mrpl33, Mrpl35, Mrpl39, Mrpl41, Mrpl42, Mrpl43, Mrpl44, Mrpl45, Mrpl47, Mrpl48, Mrpl49, Mrpl51, Mrpl52, Mrpl53, Mrpl55, Mrpl58, Mrpl9, Mrps10, Mrps11, Mrps14, Mrps15, Mrps16, Mrps17, Mrps18a,
Mrps2, Mrps21, Mrps22, Mrps24, Mrps25, Mrps26, Mrps27, Mrps28, Mrps31, Mrps5, Mrps6, Mrps7, Mrrf, Mrs2, Mrtfa, Mrtfb, Mrto4, Ms4a1, Ms4a12, Ms4a13, Ms4a14, Ms4a19, Ms4a20, Ms4a4a, Ms4a4b,
Ms4a4c, Ms4a6b, Ms4a6c, Ms4a6d, Ms4a7, Ms4a8a, Msantd2, Msh3, Msh4, Msh5, Msh6, Msl1, Msl2, Msl3l2, Msmo1, Msn, Msr1, Msrb2, Mss51, Mst1, Msto1, Mt1, Mt2, Mta2, Mta3,
Mtarc2, Mtbp, Mtch2, Mtco1, Mtco2, Mtcp1, Mtdh, Mterf2, Mterf3, Mtf1, Mtf2, Mtfmt, Mtfr1, Mtfr2, Mtg1, Mthfd1l, Mthfd2, Mthfr, Mthfs, Mthfsd, Mthfsl, Mtif2, Mtif3, Mtln, Mtmr1,
Mtmr10, Mtmr11, Mtmr14, Mtmr2, Mtmr4, Mtmr6, Mtmr9, Mtnap1, Mtnd1, Mtnd2, Mtnd3, Mtnd4, Mtnd4l, Mtnd5, Mtnd6, Mtnr1a, Mto1, Mtpn, Mtres1, Mtrex, Mtrr, Mtss2, Mttp, Mtus1, Mtx3,
Muc17, Muc21, Mul1, Mutyh, Mvk, Mvp, Mx1, Mx2, Mxd1, Mxd4, Mxi1, Mxra8, Myadml2, Mybl2, Mybpc3, Myc, Mycbp, Mycbp2, Mycn, Myd88, Mydgf, Myg1, Myh10, Myh11, Myh4,
Myh9, Myl12a, Myl12b, Myl3, Myl4, Myl6, Myl6b, Mylip, Mylk3, Mynn, Myo10, Myo15b, Myo18a, Myo19, Myo1b, Myo1c, Myo1d, Myo1e, Myo1g, Myo1h, Myo5a, Myo5b, Myo6, Myocos, Myrip,
Mysm1, Mzf1, N4bp1, N4bp2, N4bp3, Naa10, Naa12, Naa15, Naa16, Naa20, Naa25, Naa30, Naa35, Naa38, Naa40, Naa50, Naa60, Naa80, Naaa, Nab1, Nab2, Nabp1, Nabp2, Nacad, Nacc1,
Nadk, Nadk2, Nae1, Naf1, Nagk, Naglu, Nagpa, Nags, Naif1, Naip2, Nampt, Nans, Napa, Napb, Napepld, Napg, Napsa, Narf, Nars1, Nars2, Nasp, Nat10, Nat14, Nat2, Nat8f1,
Natd1, Nav1, Nav2, Nav3, Naxd, Naxe, Nbdy, Nbea, Nbeal1, Nbeal2, Nbr1, Ncald, Ncapd2, Ncapg, Ncaph, Ncaph2, Ncbp1, Ncbp2, Ncbp2as2, Ncdn, Nceh1, Ncf1, Ncf2, Ncf4, Nck1,
Nckap1l, Nckap5l, Nckipsd, Ncln, Ncoa1, Ncoa2, Ncoa4, Ncoa5, Ncoa7, Ncor2, Ncstn, Ndc1, Ndc80, Nde1, Ndel1, Ndfip1, Ndfip2, Ndnf, Ndor1, Ndrg1, Ndrg3, Ndufa1, Ndufa10, Ndufa11, Ndufa13,
Ndufa2, Ndufa3, Ndufa5, Ndufa6, Ndufa9, Ndufab1, Ndufaf2, Ndufaf3, Ndufaf5, Ndufaf6, Ndufaf7, Ndufaf8, Ndufb10, Ndufb2, Ndufb5, Ndufb6, Ndufb7, Ndufb8, Ndufb9, Ndufc2, Ndufs1, Ndufs2, Ndufs3, Ndufs4, Ndufs5,
Ndufs6, Ndufs7, Ndufs8, Ndufv1, Ndufv2, Necap1, Necap2, Nectin2, Nectin4, Nedd1, Nedd4, Nedd9, Neil1, Neil3, Nek1, Nek11, Nek2, Nek4, Nek6, Nek7, Nek8, Nek9, Nelfa, Nelfb, Nelfcd,
Nemf, Nemp1, Nemp2, Net1, Neu3, Neurl2, Neurl3, Nf1, Nf2, Nfam1, Nfat5, Nfatc2, Nfatc2ip, Nfatc3, Nfe2l1, Nfe2l2, Nfia, Nfic, Nfil3, Nfix, Nfkb1, Nfkb2, Nfkbia, Nfkbid, Nfkbie,
Nfkbiz, Nfrkb, Nfs1, Nfu1, Nfx1, Nfxl1, Nfya, Nfyb, Nfyc, Ngly1, Nhlrc3, Nhp2, Nhsl1, Niban1, Niban2, Niban3, Nif3l1, Nim1k, Ninj1, Ninj2, Ninl, Nip7, Nipa2, Nipal3, Nipbl,
Nipsnap2, Nipsnap3a, Nipsnap3b, Nisch, Nit1, Nit2, Nkapd1, Nkiras1, Nkiras2, Nktr, Nkx3-2, Nle1, Nlgn2, Nlrc4, Nlrc5, Nlrp1a, Nlrp1b, Nlrp3, Nmbr, Nmd3, Nme1, Nme2, Nme3, Nme6, Nme8,
Nme9, Nmi, Nmnat1, Nmral1, Nmrk1, Nmt1, Nmt2, Nnmt, Nnt, Noa1, Noazfp, Noc2l, Noc4l, Noct, Nod1, Nod2, Nol10, Nol12, Nol4, Nol6, Nol7, Nol9, Nolc1, Nom1, Nomo1,
Nono, Nop14, Nop2, Nop53, Nop56, Nop58, Nop9, Nopchap1, Nos1ap, Nos2, Nostrin, Notch1, Nox1, Noxo1, Npat, Npc1, Npc2, Npdc1, Npepl1, Npepps, Nphp1, Nphp3, Nphp4, Nphs1, Nploc4,
Npm1, Npr2, Nprl2, Nprl3, Nptn, Nr0b2, Nr1d1, Nr1h2, Nr1h3, Nr2c1, Nr2c2, Nr2c2ap, Nr2f1, Nr4a1, Nr4a2, Nr4a3, Nr6a1, Nrarp, Nras, Nrbf2, Nrdc, Nrde2, Nrep, Nrf1, Nrg4,
Nrip1, Nrm, Nrn1l, Nrp1, Nrp2, Nrros, Nrxn1, Nrxn2, Nsa2, Nsd2, Nsd3, Nsf, Nsfl1c, Nsg2, Nsl1, Nsmaf, Nsmce1, Nsmce3, Nsmce4a, Nsrp1, Nsun2, Nsun3, Nsun4, Nsun6, Nt5c,
Nt5c2, Nt5c3, Nt5c3b, Nt5dc1, Nt5dc3, Nt5m, Ntan1, Ntaq1, Ntmt1, Ntn4, Ntng2, Ntpcr, Nuak2, Nub1, Nubp1, Nubp2, Nubpl, Nucb1, Nucks1, Nucleolin, Nudc, Nudt1, Nudt13, Nudt16, Nudt16l1,
Nudt17, Nudt18, Nudt19, Nudt2, Nudt21, Nudt22, Nudt3, Nudt5, Nudt6, Nudt8, Nudt9, Nuf2, Nufip1, Nufip2, Nuggc, Numb, Nup107, Nup133, Nup153, Nup155, Nup160, Nup188, Nup205, Nup210, Nup214,
Nup37, Nup42, Nup50, Nup54, Nup58, Nup85, Nup88, Nup93, Nupr1, Nutf2, Nutm1, Nvl, Nwd1, Nxf1, Nxpe3, Oacyl, Oard1, Oas1a, Oas1b, Oas1c, Oas1g, Oas2, Oas3, Oasl1, Oasl2,
Oat, Oaz1, Oaz2, Oaz3, Obi1, Oc90, Ocel1, Ociad1, Ocstamp, Odad1, Odad3, Odad4, Odc1, Odf2, Odf2l, Odf4, Odr4, Ofd1, Oga, Ogdh, Ogfod1, Ogfod2, Ogfod3, Ogfr, Ogfrl1,
Ogg1, Ogt, Oit3, Ola1, Olfm1, Olfml2a, Olr1, Omp, Omt2a, Opa1, Opa3, Oplah, Opn3, Optn, Or10a4, Or10aa1, Or10aa3, Or10ak16, Or10j5, Or10v9, Or11g1, Or11m3, Or1j19, Or2at4, Or2d2b,
Or2f1, Or2t43, Or2t47, Or2w6, Or4b1b, Or4d10b, Or4d10c, Or4x6, Or51h5, Or51i2, Or51r1, Or52b1, Or52b3, Or52n4, Or5v1, Or6c3, Or6c38, Or6e1, Or6k2, Or6y1, Or9k2, Or9r3, Orai1, Orai2, Orai3,
Orc1, Orc3, Orc4, Orc5, Orc6, Ormdl1, Osbp, Osbpl10, Osbpl1a, Osbpl2, Osbpl3, Osbpl5, Osbpl7, Osbpl8, Osbpl9, Oscp1, Oser1, Osgep, Osgepl1, Osgin1, Osgin2, Ost4, Ostf1, Ostm1, Otoa,
Otop2, Otub1, Otud1, Otud4, Otud5, Otud6b, Otulin, Otx1, Ovca2, Oxa1l, Oxct1, Oxld1, Oxnad1, Oxr1, Oxsm, Oxsr1, P2rx4, P2rx6, P2rx7, P2ry1, P2ry10, P2ry10b, P2ry12, P2ry13, P2ry14,
P2ry2, P2ry6, P3h1, P3h3, P4ha1, P4hb, Pa2g4, Pabir1, Pabpc1, Pabpc1l, Pabpc4, Pabpn1, Pacc1, Pacrg, Pacrgl, Pacs1, Pacs2, Pacsin2, Paf1, Pafah1b1, Pafah1b2, Pafah1b3, Pag1, Paics, Paip1,
Paip2, Paip2b, Pak1, Pak1ip1, Pak4, Pak6, Pakap, Palb2, Pald1, Pals1, Pam, Pan2, Pan3, Pank1, Pank2, Pank3, Panx2, Papln, Papola, Papss1, Paqr4, Paqr5, Paqr6, Paqr7, Paqr9,
Pard3, Pard6a, Pard6b, Parg, Parl, Parp10, Parp11, Parp12, Parp14, Parp2, Parp3, Parp4, Parp6, Parp8, Parp9, Parpbp, Parvb, Parvg, Pask, Pate2, Patj, Patl1, Patz1, Pax6, Paxbp1,
Paxip1, Paxx, Pbld1, Pbld2, Pbrm1, Pbx1, Pbx3, Pbx4, Pcbd2, Pcbp1, Pcbp4, Pcca, Pccb, Pcdh1, Pcdh15, Pcdh7, Pcdha4b, Pcdhga12, Pced1a, Pcgf1, Pcgf2, Pcgf3, Pcgf5, Pcgf6, Pcid2,
Pcif1, Pcm1, Pcmt1, Pcmtd1, Pcmtd2, Pcna, Pcnp, Pcnx2, Pcnx3, Pcnx4, Pcp2, Pcsk4, Pcsk7, Pcx, Pcyox1l, Pcyt1a, Pcyt2, Pdap1, Pdcd10, Pdcd11, Pdcd1lg2, Pdcd2, Pdcd2l, Pdcd6, Pdcd6ip,
Pdcd7, Pdcl, Pdcl3, Pde10a, Pde12, Pde1b, Pde2a, Pde4a, Pde4b, Pde4c, Pde4dip, Pde6d, Pde7a, Pde7b, Pde8a, Pde9a, Pdf, Pdgfa, Pdhb, Pdia2, Pdia3, Pdia5, Pdia6, Pdik1l, Pdk1,
Pdk3, Pdlim2, Pdlim5, Pdlim7, Pdp1, Pdp2, Pdpk1, Pdpr, Pdrg1, Pds5a, Pds5b, Pdss1, Pdss2, Pdxdc1, Pdxk, Pdxp, Pdyn, Pdzd11, Pdzd8, Pdzd9, Pdzk1, Pea15a, Peak1, Pebp1, Pecam1,
Peds1, Pef1, Peli1, Peli3, Pepd, Per1, Per2, Pet100, Pet117, Pex1, Pex10, Pex11b, Pex11g, Pex12, Pex13, Pex16, Pex3, Pex5, Pex5l, Pex6, Pex7, Pf4, Pfdn2, Pfdn4, Pfkfb2,
Pfkfb3, Pfkfb4, Pfkl, Pfkp, Pfn2, Pfn3, Pfn4, Pfpl, Pgam1, Pgam2, Pgam5, Pgap1, Pgap2, Pgap3, Pgap4, Pgap6, Pgd, Pgf, Pgghg, Pggt1b, Pgk1, Pgm1, Pgm2, Pgm2l1, Pgm3,
Pgp, Pgpep1, Pgs1, Phactr4, Phax, Phb2, Phc3, Pheta2, Phf1, Phf10, Phf11, Phf11a, Phf11b, Phf11c, Phf13, Phf14, Phf19, Phf20, Phf20l1, Phf21a, Phf21b, Phf23, Phf3, Phf5a, Phf6,
Phf7, Phf8, Phgr1, Phip, Phkb, Phkg1, Phlda1, Phlda3, Phldb1, Phlpp1, Phlpp2, Phospho1, Phospho2, Phpt1, Phrf1, Phtf2, Phyh, Phyhd1, Phykpl, Pi16, Pi4k2a, Pi4ka, Pi4kb, Pianp, Pias1,
Pias2, Pias3, Pias4, Picalm, Pick1, Pid1, Pierce2, Piezo1, Pigb, Pigc, Pigf, Pigg, Pigh, Pigk, Pigl, Pign, Pigo, Pigq, Pigr, Pigs, Pigt, Pigu, Pigv, Pigw, Pigx,
Pih1d1, Pih1d2, Pik3ap1, Pik3c3, Pik3ca, Pik3cb, Pik3cd, Pik3cg, Pik3ip1, Pik3r1, Pik3r2, Pik3r3, Pik3r4, Pik3r5, Pik3r6, Pikfyve, Pilra, Pilrb1, Pilrb2, Pim2, Pim3, Pink1, Pinx1, Pip4k2a, Pip4k2b,
Pip4p1, Pip5k1a, Pip5k1b, Pip5k1c, Pip5kl1, Pira13, Pisd, Pithd1, Pitpna, Pitpnb, Pitpnc1, Pitpnm1, Pitrm1, Pitx3, Pja2, Pjvk, Pkd2l2, Pkdcc, Pkib, Pkm, Pkn1, Pkn2, Pkn3, Pknox1, Pkp3,
Pkp4, Pla1a, Pla2g15, Pla2g4a, Pla2g5, Pla2g6, Pla2g7, Plaa, Plag1, Plagl2, Plau, Plaur, Plbd1, Plbd2, Plcb2, Plcb4, Plcd3, Plcg1, Plcl2, Pld1, Pld3, Pld4, Plec, Plek, Plek2,
Plekha1, Plekha2, Plekha3, Plekha4, Plekha8, Plekhb2, Plekhf1, Plekhf2, Plekhg1, Plekhg2, Plekhh1, Plekhj1, Plekhm1, Plekhm2, Plekhm3, Plekho2, Plekhs1, Plgrkt, Plin2, Plin3, Plk2, Plk3, Pllp, Plod3, Plpp1,
Plpp5, Plpp6, Plscr1, Plscr3, Pltp, Plxna1, Plxnb1, Plxnb2, Plxnc1, Pmaip1, Pmf1, Pml, Pmm2, Pmp2, Pmpca, Pms1, Pms2, Pmvk, Pnisr, Pnkd, Pnkp, Pnn, Pno1, Pnp, Pnpla2,
Pnpla7, Pnpla8, Pnpo, Pnpt1, Pnrc1, Pnrc2, Podnl1, Podxl2, Pofut1, Pofut2, Pofut4, Pogk, Poglut1, Pogz, Pola2, Polb, Pold1, Pold2, Pold3, Pold4, Poldip2, Poldip3, Pole, Pole3, Pole4,
Polg, Polg2, Polh, Poli, Polk, Poll, Polm, Poln, Polq, Polr1a, Polr1b, Polr1c, Polr1d, Polr1e, Polr1f, Polr1g, Polr2a, Polr2b, Polr2d, Polr2f, Polr2g, Polr2h, Polr2i, Polr2j, Polr2l,
Polr2m, Polr3b, Polr3c, Polr3d, Polr3g, Polr3h, Polr3k, Polrmt, Pom121, Pomgnt1, Pomp, Pomt1, Pon2, Pop1, Pop5, Pop7, Popdc2, Por, Pot1a, Pou2f1, Pou2f2, Pou6f1, Ppa2, Ppan, Ppargc1b,
Ppcs, Ppdpf, Ppef2, Ppfia1, Ppfia4, Ppfibp1, Ppfibp2, Ppia, Ppib, Ppid, Ppie, Ppif, Ppig, Ppil1, Ppil2, Ppil3, Ppil4, Ppip5k1, Ppip5k2, Ppm1a, Ppm1b, Ppm1d, Ppm1f, Ppm1g, Ppm1h,
Ppm1k, Ppm1l, Ppm1m, Ppp1ca, Ppp1cb, Ppp1cc, Ppp1r11, Ppp1r12a, Ppp1r12b, Ppp1r12c, Ppp1r13b, Ppp1r13l, Ppp1r14b, Ppp1r15a, Ppp1r15b, Ppp1r16a, Ppp1r18, Ppp1r2, Ppp1r21, Ppp1r35, Ppp1r3e, Ppp1r3f, Ppp1r3g, Ppp1r7, Ppp1r8,
Ppp1r9a, Ppp1r9b, Ppp2ca, Ppp2r1a, Ppp2r1b, Ppp2r2a, Ppp2r2d, Ppp2r3a, Ppp2r5a, Ppp2r5b, Ppp2r5e, Ppp3ca, Ppp3cc, Ppp3r1, Ppp4c, Ppp4r1, Ppp4r2, Ppp4r3a, Ppp4r3b, Ppp5c, Ppp6r1, Pprc1, Ppt1, Pptc7, Ppwd1,
Pqbp1, Pradc1, Prag1, Pramel12, Prc1, Prcc, Prcp, Prdm1, Prdm10, Prdm11, Prdm2, Prdm4, Prdm9, Prdx1, Prdx2, Prdx3, Prdx5, Prdx6, Preb, Prelid1, Prelid2, Prep, Prex1, Prim1, Prim2,
Primpol, Prkaa1, Prkaa2, Prkab1, Prkab2, Prkaca, Prkacb, Prkag1, Prkag2, Prkar1a, Prkar1b, Prkar2a, Prkar2b, Prkca, Prkcb, Prkcd, Prkce, Prkch, Prkcsh, Prkcz, Prkd2, Prkdc, Prkn, Prkra, Prkrip1,
Prl3c1, Prmt3, Prmt5, Prmt7, Prmt9, Prn, Prnp, Proc, Procr, Prorp, Prorsd1, Proser1, Proser3, Prox2, Prpf19, Prpf3, Prpf38b, Prpf39, Prpf4, Prpf40a, Prpf40b, Prpf6, Prpf8, Prps1l3, Prpsap1,
Prr12, Prr13, Prr14, Prr14l, Prr23a1, Prr3, Prrc1, Prrc2c, Prrt4, Prss16, Prss27, Prss36, Prss39, Prss41, Prss44, Prss45, Prss50, Prss57, Prx, Prxl2a, Prxl2b, Prxl2c, Psap, Psat1, Psd3,
Psd4, Psen1, Psen2, Psenen, Psip1, Pskh1, Psma1, Psma2, Psma3, Psma4, Psma5, Psma6, Psma7, Psmb1, Psmb10, Psmb2, Psmb3, Psmb4, Psmb8, Psmb9, Psmc2, Psmc3, Psmc3ip, Psmc6, Psmd1,
Psmd11, Psmd12, Psmd13, Psmd2, Psmd3, Psmd4, Psmd5, Psmd7, Psmd8, Psme1, Psme2, Psme4, Psmg2, Psmg3, Psmg4, Pspc1, Psph, Pstk, Pstpip1, Pstpip2, Ptafr, Ptbp1, Ptbp3, Ptcd2, Ptcd3,
Ptch1, Pten, Ptgdr2, Ptger2, Ptger4, Ptges, Ptges3, Ptges3l, Ptgfr, Ptgir, Ptgr2, Ptgr3, Ptgs2, Ptk2, Ptk2b, Ptma, Ptms, Ptov1, Ptp4a1, Ptp4a2, Ptp4a3, Ptpa, Ptpn1, Ptpn11, Ptpn12,
Ptpn18, Ptpn2, Ptpn22, Ptpn23, Ptpn3, Ptpn4, Ptpn6, Ptpn7, Ptpra, Ptprc, Ptprj, Ptpro, Ptprs, Ptpru, Ptrh2, Ptrhd1, Pts, Pttg1, Pttg1ip, Pum2, Pum3, Pura, Purb, Purg, Pus1
